Phenotype: delayed onset of mitotic spindle microtubule nucleation from old spindle pole body
Species: Schizosaccharomyces pombe
Database: PomBase single-locus phenotype annotations
Description: A cellular process phenotype observed in the vegetative growth phase of the life cycle in which the nucleation of microtubules from the old mitotic spindle pole body begins later than normal.
Identifier: FYPO:0007428
Synonyms: delayed mitotic spindle microtubule nucleation from old spindle pole body; delayed onset of mitotic spindle microtubule nucleation from old SPB; delayed onset of mitotic spindle microtubule nucleation from old spindle pole body during vegetative growth
Parent terms: is a abnormal microtubule nucleation during vegetative growth

Genes whose perturbation gives this phenotype (2):
- cut12 (protein Cut12): cut12-1 (partial_amino_acid_deletion, Not assayed or wild type, microscopy) PMID:19487457
- cut11 (spindle pole body docking protein Cut11): cut11-1 (amino_acid_mutation, Not assayed or wild type, microscopy) PMID:19487457
